# menadiol geranylgeranyltransferase activity

Organism: Xenopus tropicalis
Source: Gene Ontology annotations
Aspect: molecular function
Evidence codes: IEA electronic annotation; ISS sequence or structural similarity

Catalysis of the reaction: menadiol + (2E,6E,10E)-geranylgeranyl diphosphate = menaquinol-4 + diphosphate.

Genes annotated directly (1):
- ubiad1 (UbiA prenyltransferase domain containing 1): enables, ISS; IEA

Identifier: GO:0120566
Parent terms: is a prenyltransferase activity
